Curated Gene Ontology annotations of one organism
Evidence codes: ISS sequence or structural similarity

host cell cytoplasm (cellular component, GO:0030430)
- PA (Protein PA-X): located in, ISS

host cell nucleus (cellular component, GO:0042025)
- PA: located in, ISS

Organism: Influenza A virus (A/swine/Colorado/1/1977(H3N2))
